# early endosome lumen

Organism: Gallus gallus
Source: Gene Ontology annotations
Aspect: cellular component
Evidence codes: ISS sequence or structural similarity; TAS traceable author statement

The volume enclosed by the membrane of an early endosome.

Genes annotated directly (2):
- PDLIM4 (PDZ and LIM domain 4): located in, ISS
- OVAL (ovalbumin (SERPINB14)): located in, TAS

Identifier: GO:0031905
Parent terms: is a endosome lumen; part of early endosome
